SULFADOXINE
Homo sapiens, DGIdb

Targets (6):
- CYP1A2 (cytochrome P450 family 1 subfamily A member 2): DTC
- CYP2C19 (cytochrome P450 family 2 subfamily C member 19): DTC
- CYP2C9 (cytochrome P450 family 2 subfamily C member 9): DTC
- CYP2D6 (cytochrome P450 family 2 subfamily D member 6 (gene/pseudogene)): DTC
- CYP3A4 (cytochrome P450 family 3 subfamily A member 4): DTC
- IKBKG (inhibitor of nuclear factor kappa B kinase regulatory subunit gamma): PharmGKB
